Organism: Saccharomyces cerevisiae S288C
Source: Alliance of Genome Resources disease annotations
Evidence codes: IEA electronic annotation

Associated genes (1):
- SEC15 (Rab GTPase-binding exocyst subunit SEC15): implicated via orthology, IEA based on EXOC6B (Hsa)

Disease: spondyloepimetaphyseal dysplasia with joint laxity type 3
A spondyloepimetaphyseal dysplasia with joint laxity characterized by multiple joint dislocations at birth, severe joint laxity, scoliosis, gracile metacarpals and metatarsals, delayed bone age, and poorly ossified carpal and tarsal bones that has material basis in homozygous or compound heterozygous mutation in the EXOC6B gene on chromosome 2p13.2.
Identifier: DOID:0112200
Synonyms: EXOC6B-RELATED CONDITION; SEMDJL3
Parent terms: is a autosomal recessive disease; is a spondyloepimetaphyseal dysplasia with joint laxity
